GO term: positive regulation of corticotropin-releasing hormone secretion
Species: Mus musculus
Database: Gene Ontology annotations
Description: Any process that activates or increases the frequency, rate or extent of the regulated release of corticotropin-releasing hormone from a cell.
Identifier: GO:0051466
Synonyms: positive regulation of corticotropin-releasing factor secretion; positive regulation of CRF secretion; positive regulation of CRH secretion; up regulation of corticotropin-releasing hormone secretion; up-regulation of corticotropin-releasing hormone secretion; upregulation of corticotropin-releasing hormone secretion
Parent terms: is a regulation of corticotropin-releasing hormone secretion; is a positive regulation of peptide hormone secretion
Regulates: positively regulates corticotropin-releasing hormone secretion
Aspect: biological process
Evidence codes: IDA direct assay; ISO sequence orthology; TAS traceable author statement

Genes annotated directly (4):
- Apln (apelin): involved in, ISO
- Clcf1 (cardiotrophin-like cytokine factor 1): involved in, TAS PMID:15450249
- Ecrg4 (ECRG4 augurin precursor): involved in, ISO
- Tnfsf11 (tumor necrosis factor (ligand) superfamily, member 11): involved in, IDA PMID:19940926
